Organism: Homo sapiens
Source: Harmonizome dataset DisGeNET Gene-Disease Associations
Set type: disease
Association: gene-disease associations curated from genetic association studies
Measurement: genetic association by data aggregation from genome-wide association and other genetic association studies

Genes (48):
GLT8D1, TAF15, GRIN2A, CHCHD10, UBQLN2, ATXN2, PPARGC1A, GLE1, C9orf72, TBK1, LAMA3, CFAP410, PON3, VCP, EPHA4, SRPX2, VAPB, PON2, SOD1, LAMC2, PFN1, DCTN1, TREM2, TSPYL1, CCNF,
DAO, NEFH, ANXA11, OPTN, MATR3, FIG4, UBE3B, NEK1, PRPH, TARDBP, ANG, SCN4A, BTD, GABRG2, PON1, CHMP2B, UNC13A, FUS, LAMB3, HNRNPA1, SQSTM1, ERBB4, TAF1

Gene list: Laryngospasm
Link: https://www.disgenet.org/browser/0/1/0/C0023066
